Organism: Homo sapiens
Source: Harmonizome dataset GDSC Cell Line Gene Expression Profiles
Set type: cell line
Association: gene-cell line associations by differential expression of gene across cell lines
Measurement: gene expression by microarray

High expression (60):
STAG1, ST6GALNAC5, FLOT1, GREM1, FGF2, IL1R2, TAGLN, KISS1, IL1A, CHI3L1, VDR, ADH5, MEIS3P1, PTGDS, AZI2, GFPT2, ATP13A2, RYK, IL1B, PECR, RAB11FIP2, SNX24, CH25H, CEMIP, LAMP3,
ECD, DENND2A, TRPC1, ZNF329, SIRPB1, FGF21, ZNF419, ADGRL4, CXCL1, FOXD1, ANKHD1, RAB9A, TPRA1, VIPR1, ADORA2B, NT5E, PIK3C2A, IL11, ATP11B, SVEP1, EMX2, NEDD4L, PPP1R15A, LRP1, ZNF468,
PADI3, MMP3, ACTA2, EIF5A2, ZFAND3, MSL3, TGFB2, GMPS, COLEC10, PIPOX

Low expression (273):
CDK12, DCXR, PLEK, CRHR1, MOCS3, KIAA1654, H2BC8, CCDC9, APOC1, SIGLEC5, ACRV1, RHBDL1, CD160, H2BC12, KCNQ3, USP5, SLC39A9, PTPN6, PCYT2, SLC2A1, NR4A1, LIFR, MPC1, RASL11B, MRPL9,
FMO6P, IKZF4, GCDH, AMBN, MARK1, PC, EPO, BAHCC1, ASB4, OVGP1, DEPTOR, NCAM2, RPP25, SFTPB, SERF2, MEIS2, TAS2R16, EPS8L3, TIA1, RTN2, PRKCB, DAO, IGF2-AS, PFKFB4, RAC3,
OR3A3, SNCG, PTPRU, ACOT8, PCDHA9, ABCB7, ALDH8A1, LAMA1, PRPF6, TRIM48, SORCS3, AIF1, MVK, H2BC10, CAMK1G, KRT38, AARS1, OR11A1, CD24, LGALS2, CYP4F12, AP2B1, BRINP2, UGT1A10, HESX1,
SERPIND1, NELFCD, HAND1, GABRB1, DUS1L, HSPB7, SERPINA6, PDZK1, GCAT, GSC2, ACTN3, NHERF4, FBXO41, RECK, REG3A, HMGCR, PLA2G5, UBAP2L, OTOR, PTPRT, KLF15, SMPD3, ANKRD2, OR2W1, GNAT1,
ANO1, EGR3, TRIM24, F2, GCKR, PNMA3, ZGPAT, NR4A3, DSCR4, BPI, DZIP3, S1PR5, KCNS3, EIF4ENIF1, MASP1, ANGPTL7, SPIN2A, FEZF2, CISH, SEZ6L, DNAJA4, ACSL6, SLC7A4, MAPK8IP3, PTPRR,
CRYGA, MCHR1, FOSB, PCYOX1L, TAF5L, NR0B1, LGALS9, SLC45A2, FOXB1, FOLH1, ABAT, OR3A2, TULP2, DAAM1, MCF2L2, COL9A2, DDT, CTH, CYTH2, H3C7, PAX9, FGA, ICA1, INSL5, PLEKHA6,
GUK1, WNT4, HLX, CACNA1F, UPK1B, MYL10, FOXH1, INSL3, UMOD, F12, FIS1, LHX5, PAK5, BMX, RMST, SUMO4, MLNR, CDS1, FLJ13224, TF, LORICRIN, XCL1, BOK, RAMP2, DUSP26,
C9, H2BC12L, ANO3, SLC1A1, CDK5R2, LOC650293, SUPT4H1, TNFRSF13B, F11, HOXB8, CCR10, NEUROG3, TINF2, MAPRE3, H2BC3, ZIC3, TOM1L2, HLA-DRB6, RTEL1, PQBP1, PLA2G6, ITGA9, HSD17B14, SIM1, RBPJL,
SEMG1, FAM124B, B3GALT5, TCP11, SLC39A2, RALGDS, LILRA3, NAT2, CLDN6, FLT3, FGR, ROBO2, PI4KB, SELPLG, EPS8L1, CCDC85B, NHLH1, GRM3, PSORS1C2, DNAJC4, ADAM22, RABGAP1L, STAG3, INPP5D, TADA2A,
SSTR3, PRKCQ, OMG, BRAF, SYTL2, LINC00312, OR2H1, PGC, TMLHE, SLIT3, PCBP4, GDF5, TESK2, SOX21, PAX3, ABCB11, NOX1, BEST2, RS1, DGKB, TOX, KCNC1, SOX10, LTK, KCNMB4,
HRH3, GRM4, H2BC6, PTPRZ1, TAF7L, TESC, OXT, TAAR5, FGF17, HOXC5, MFAP4, LRRC36, NGFR, CEBPA, BTN2A3P, CYP2C9, ZFPM2, H3-4, VILL, IMMT, FSHB, AQP6, ZNF107

Gene set: ESS-1
disease: sarcoma-stromal (Cell Line Ontology, CLO_0002954)
